# PMC3564263-msb201265-s7.xls-Down-regulated genes-Chromosome Segregation

Organism: Homo sapiens
Source: Enrichr library Rummagene signatures
Set type: gene sets mined from supplementary tables of open-access papers
Resource: https://rummagene.com/

Labelled down (17):
- UBE2H (ubiquitin conjugating enzyme E2 H)
- HMGA2 (high mobility group AT-hook 2)
- BUB1B (BUB1 mitotic checkpoint serine/threonine kinase B)
- OTUD4 (OTU deubiquitinase 4)
- HK2 (hexokinase 2)
- ALS2 (alsin Rho guanine nucleotide exchange factor ALS2)
- USE1 (unconventional SNARE in the ER 1)
- KIF15 (kinesin family member 15)
- VRK1 (VRK serine/threonine kinase 1)
- RCC2 (regulator of chromosome condensation 2)
- PIM1 (Pim-1 proto-oncogene, serine/threonine kinase)
- KIF20A (kinesin family member 20A)
- NFATC2IP (nuclear factor of activated T cells 2 interacting protein)
- BUB3 (BUB3 mitotic checkpoint protein)
- NOS1 (nitric oxide synthase 1)
- ALG13 (ALG13 UDP-N-acetylglucosaminyltransferase subunit)
- STAG1 (STAG1 cohesin complex component)

Study: PMC3564263
